# CUGGGUC

Organism: Mus musculus
Source: miEAA, miRBase Seed family mature

microRNAs (1):
- mmu-miR-7213-5p
